Organism: Homo sapiens
Source: miEAA, miRTarBase mature

microRNAs (2):
hsa-miR-423-3p, hsa-miR-484

microRNA set: ALAS1
